Organism: Rattus norvegicus
Source: Rat Genome Database disease ontology annotations
Evidence codes: ISO sequence orthology

Genes annotated directly (1):
- Sag (S-antigen visual arrestin): ISO from OMIM; ISO from ClinVar PMID:15234147

Disease: retinitis pigmentosa 47
A retinitis pigmentosa that has material basis in mutation in the SAG gene on chromosome 2q37.
Identifier: DOID:0110369
Synonyms: RP47
Parent terms: is a retinitis pigmentosa
